# plasmalogen metabolic pathway

Organism: Rattus norvegicus
Source: Rat Genome Database Pathway Ontology annotations
Evidence codes: ISO sequence orthology

Those metabolic reactions involved in the synthesis, utilization and/or degradation of plasmalogen, a type of ether phospholipid found in many tissues, particularly in the cardiovascular, immune and nervous system.

Genes annotated directly: ISO from SMPDB (5):
Agpat1, Agps, Cept1, Gnpat, Plpp1

Identifier: PW:0001876
Parent terms: is a glycerophospholipid metabolic pathway
Child terms with annotated genes: plasmalogen biosynthetic pathway (5)
